protein deglycosylation
Homo sapiens, Gene Ontology annotations

The removal of sugar residues from a glycosylated protein.

Identifier: GO:0006517
Synonyms: glycoprotein deglycosylation
Parent terms: is a glycoprotein metabolic process; is a protein modification process
Child terms with annotated genes: protein deglycosylation involved in glycoprotein catabolic process (3); protein demannosylation (15)
Aspect: biological process
Evidence codes: IDA direct assay; IMP mutant phenotype

Genes annotated directly (2):
- AGA (aspartylglucosaminidase): involved in, IDA PMID:1281977; IMP PMID:1904874
- OGA (O-GlcNAcase): involved in, IDA PMID:11148210

Further genes annotated to more specific terms (15):
RNF5, SYVN1, MAN1A1, EDEM1, UGGT2, RNF139, EDEM3, UGGT1, RNF103, RNF185, MAN1B1, AMFR, EDEM2, MARCHF6, TRIM13
